Organism: Danio rerio
Source: Alliance of Genome Resources disease annotations
Evidence codes: IEA electronic annotation

Associated genes (1):
- thoc2 (THO complex 2): implicated via orthology, IEA based on THOC2 (Hsa)

Disease: X-linked intellectual disability-short stature-overweight syndrome
A syndromic X-linked intellectual disability characterized by borderline to severe intellectual disability often associated with speech delay, short stature, elevated body mass index, and a truncal obesity pattern in older males that has material basis in hemizygous mutation in the THOC2 gene on chromosome Xq25.
Identifier: DOID:0112056
Synonyms: Kumar type of X-linked syndromic intellectual developmental disorder; MRX12; MRX35; MRXSK; XLID12; X-linked intellectual developmental disorder 12
Parent terms: is a syndromic X-linked intellectual disability; is a X-linked recessive disease
